Gene list: Amastigote
Species: Homo sapiens
Database: Enrichr library Jensen TISSUES
Set type: genes or proteins expressed in a tissue or cell type
Resource: http://tissues.jensenlab.org/

Genes (33):
61E3, ABCF3, APOE, BACE1, C9J9V8, CD4, CD8A, CLPB, CYB5R5, CYP51A1, DENND2B, DRG1, EDC4, EPHX4, FARSA, IL10, KRT39, LAMP1, LHCGR, LMLN, LOC728888, MDH1, MR1, NPIPA1, PKD2L1,
RAB7A, SENP3, SIRT2, TEX28P1, TEX28P2, TNF, TNFRSF10C, UFM1
